Organism: Mus musculus
Source: miEAA, miRBase Seed family mature

microRNAs (1):
mmu-miR-7222-3p

microRNA set: CCAGGAC
